Organism: Homo sapiens
Source: Probes & Drugs

Targets (4):
- CSF1R (colony stimulating factor 1 receptor): biochemical pActivity 6.3
- EGFR (epidermal growth factor receptor): biochemical pActivity 5.4
- PDGFRA (platelet derived growth factor receptor alpha): biochemical pActivity 4.82
- PDGFRB (platelet derived growth factor receptor beta): biochemical pActivity 4.82

Compound: RPR-108514A
